Disease: Breast Cancer, Familial Male
Species: Rattus norvegicus
Database: Rat Genome Database disease ontology annotations
Identifier: DOID:9006414
Parent terms: is a male breast cancer; is a Breast Cancer, Familial
Evidence codes: ISO sequence orthology

Genes annotated directly (1):
- Palb2 (partner and localizer of BRCA2): ISO from ClinVar PMID:22692731
